# SF295

Organism: Homo sapiens
Source: Harmonizome dataset DepMap CRISPR Gene Dependency
Set type: cell line
Association: gene-cell line associations by sensitivity of cell line to gene knockdown
Measurement: relative cell proliferation

Genes (270):
FOXF1, ZNFX1, MET, UBALD1, QTGAL, IRF1, ACSM4, PRAMEF2, UGT2B17, SEC23IP, GPD2, PRSS57, ZC3HAV1, KRT81, OR11A1, PRPSAP1, ZBBX, CNIH1, TRAPPC12, ATAD3B, VCF1, OR2C1, TSR3, NFE2L1, NEMF,
LUZP1, SGTA, OR2A25, MCAT, DIRAS1, BABAM1, BAMBI, MTIF3, ACTN4, MRPL42, OR8G5, RAB1A, ZNF799, OR5H6, HINT1, CEBPB, ADNP, MIEF1, BMP8B, PUS3, SMIM24, ROPN1B, AHR, ABCA3, PHGR1,
SIPA1L3, KBTBD11, ASB7, BMPR1A, TBC1D20, CAMK2N1, OSCP1, NDUFA3, RAB18, CCDC82, FSTL3, METTL8, NUBPL, SURF4, IRGM, ZIC2, TFB1M, FUCA1, OR10Z1, CHIC2, TRIM25, TBC1D26, NGRN, RBFA, MROH2B,
ZNF140, HGF, MBD3L1, RGS11, GAMT, GFM2, CAMSAP3, MRPL30, HDAC5, TRIM69, KRTAP4-6, BOLA3, CLEC4M, ZC3H10, IHH, CMTM1, SLC31A1, OR2V1, LMNB2, ADAMTS18, CCS, TRAPPC13, UBALD2, LARP1, ZFP42,
ANGPTL2, MTG1, ZNF114, FBXO41, MRPL22, SMR3A, MTMR14, IBA57, TAPT1, NARS2, CPD, TMEM63A, OR1F1, LCE3E, YDJC, HSD3B2, OR56B1, COQ7, SCO2, P2RX7, FASTKD5, NOL3, TRIM56, MRPL13, SORD,
HTN1, CCL18, MIGA1, ITPRIPL2, TMEM51, OR6C65, ODR4, NFE2L2, TPST2, RARB, CD160, KIAA0232, MRPS18C, LEMD3, UFSP2, FAM120AOS, GCFC2, COP1, ECSIT, LHFPL7, FOXK1, OR5AN1, GAS2L3, GOLT1B, ZNF439,
MPST, DOK6, PAX1, NDUFAF7, SAXO5, CEBPD, YME1L1, DLEU7, ATP2C1, AFMID, CCDC40, MRPL40, OR2T4, KCNN2, MRPL1, ARNT, BCAN, HSPA13, OTOP3, SLIRP, TRUB2, ISLR2, CTC1, SP3, POU2F1,
COA6, RAB28, HBD, PTPRS, STMP1, SLC41A1, HEATR3, DHX35, OR5AS1, UBE2G2, TAX1BP3, MRPS9, OR5M8, MRPL51, UQCC2, MRPL44, RUFY2, ABRAXAS2, C15orf62, FMNL2, COL8A2, TMEM210, ACTR3B, CYB5B, CBX3,
ACP6, COX14, DNAL1, IMMT, AZU1, OR13C4, OR52B2, TM9SF3, EIF3K, GADD45GIP1, TRMT6, RCAN3, UBAC1, GET4, OR52E6, ZFX, NDUFS7, AMY2A, DARS2, LENEP, IL11RA, BRINP1, MTFMT, POLG2, DMAC2,
ZNF354B, USP40, OR6C2, TRAPPC2L, RPL39L, MRPL46, SLC25A34, NDUFV1, PPBP, GTPBP10, LCOR, CLSTN2, SMYD3, POLG, NFU1, USP54, MRPL20, ZNF554, RECQL, STUB1, UTP14A, NR2F1, LHX5, DET1, MYADM,
FAM76A, IFT56, SNAP29, MTERF4, PIK3CB, CGRRF1, ZNF845, OLFM2, DPH1, SERTAD1, TACO1, SH2B3, MRPS2, TREML4, MRPL48, OR5H14, STK3, RTRAF, NR1H2, DYM

Link: https://depmap.org/portal/cell_line/ACH-000376
